PMC10363146-41598 2023 38681 MOESM1 ESM.pdf-483-MINK1 MINK1
Homo sapiens, Enrichr library Rummagene kinases

Study: PMC10363146
Set type: gene sets mined from supplementary tables of open-access papers
Resource: https://rummagene.com/

Genes (24):
UGT2B11, EEF1B2, KCNIP3, TARS2, UGT2B17, UGT2B4, CACNG6, RPL22, PPP1R14A, ETHE1, UGT2B28, UGT2B15, TENT2, USP54, RPS3A, UGT2B7, SSRP1, UGT2B10, NLRC3, BIRC7, ARSG, RNF41, RPS29, TBCA
